Organism: Homo sapiens
Source: Harmonizome dataset HMDB Metabolites of Enzymes
Set type: metabolite
Association: protein-metabolite associations by manual literature curation
Measurement: association by literature curation

Genes (34):
- LIPF (lipase F, gastric type)
- APOA4 (apolipoprotein A4)
- SLC27A1 (solute carrier family 27 member 1)
- LIPG (lipase G, endothelial type)
- CPT1B (carnitine palmitoyltransferase 1B)
- CD36 (CD36 molecule (CD36 blood group))
- APOA1 (apolipoprotein A1)
- MOGAT1 (monoacylglycerol O-acyltransferase 1)
- PNLIPRP1 (pancreatic lipase related protein 1)
- APOB (apolipoprotein B)
- PNLIPRP2 (pancreatic lipase related protein 2 (gene/pseudogene))
- CES1 (carboxylesterase 1)
- PNPLA3 (patatin like domain 3, 1-acylglycerol-3-phosphate O-acyltransferase)
- LIPA (lipase A, lysosomal acid type)
- CETP (cholesteryl ester transfer protein)
- DGAT2 (diacylglycerol O-acyltransferase 2)
- CPT1A (carnitine palmitoyltransferase 1A)
- PLB1 (phospholipase B1)
- PNLIP (pancreatic lipase)
- DGAT1 (diacylglycerol O-acyltransferase 1)
- P4HB (prolyl 4-hydroxylase subunit beta)
- LIPC (lipase C, hepatic type)
- CEL (carboxyl ester lipase)
- PNPLA4 (patatin like domain 4, phospholipase and triacylglycerol lipase)
- APOC3 (apolipoprotein C3)
- LIPE (lipase E, hormone sensitive type)
- MTTP (microsomal triglyceride transfer protein)
- CPT2 (carnitine palmitoyltransferase 2)
- APOA5 (apolipoprotein A5)
- LPL (lipoprotein lipase)
- MOGAT3 (monoacylglycerol O-acyltransferase 3)
- MGLL (monoglyceride lipase)
- APOE (apolipoprotein E)
- MOGAT2 (monoacylglycerol O-acyltransferase 2)

Gene set: TG(20:1(11Z)/18:3(9Z,12Z,15Z)/18:4(6Z,9Z,12Z,15Z))
Link: http://www.hmdb.ca/metabolites/HMDB50750
